negative regulation of iron ion transport
Arabidopsis thaliana, Gene Ontology annotations

Any process that stops, prevents, or reduces the frequency, rate or extent of the directed movement of iron ions into, out of or within a cell, or between cells, by means of some agent such as a transporter or pore.

Identifier: GO:0034757
Synonyms: down regulation of iron ion transport; down-regulation of iron ion transport; downregulation of iron ion transport; negative regulation of iron transport
Parent terms: is a regulation of iron ion transport; is a negative regulation of monoatomic ion transport
Regulates: negatively regulates iron ion transport
Aspect: biological process
Evidence codes: IEA electronic annotation; IMP mutant phenotype

Genes annotated directly (2):
- HK2 (histidine kinase 2): involved in, IMP PMID:18397377; IEA
- HK3 (histidine kinase 3): involved in, IMP PMID:18397377; IEA
